ATG16L2
Homo sapiens, miEAA, NPInter mature

microRNAs (21):
- hsa-miR-1228-3p
- hsa-miR-1250-5p
- hsa-miR-1255a
- hsa-miR-1255b-5p
- hsa-miR-1268a
- hsa-miR-150-3p
- hsa-miR-2114-3p
- hsa-miR-224-3p
- hsa-miR-3154
- hsa-miR-3157-5p
- hsa-miR-3179
- hsa-miR-3190-5p
- hsa-miR-3192-5p
- hsa-miR-3198
- hsa-miR-3202
- hsa-miR-4309
- hsa-miR-449c-3p
- hsa-miR-490-3p
- hsa-miR-522-3p
- hsa-miR-542-3p
- hsa-miR-585-3p
